embryonic heart tube formation (GO:0003144)
Drosophila melanogaster, FlyEnrichr library GO Biological Process GeneRIF

Set type: genes linked to the term through PubMed papers that mention both

Genes (18):
abd-A, Abd-B, Col4a1, Fas3, Hand, hh, LanB1, Marf, Mmp1, Mmp2, org-1, pnr, pnt, rhea, svp, Tl, tup, Ubx
